Organism: Homo sapiens
Source: Harmonizome dataset ENCODE Transcription Factor Binding Site Profiles
Set type: transcription factor binding site profile
Association: gene-transcription factor binding site profile associations by binding of transcription factor near transcription start site of gene in cell line
Measurement: transcription factor DNA-binding by ChIP-seq

Genes (167):
A2M, ACE2, ACP4, ACSL5, ADCY10, AIFM2, ALDH4A1, ALLC, ANGPTL1, ANKRD28, AOC4P, APOA2, APOA5, APOF, ARG1, ARL8A, ARSF, ASAH2, ATP11A, B4GALT1, BCL2A1, BDH1, BLTP3B, C3, C5,
C8A, CCDC162P, CCDC177, CCDC38, CCDC90B, CCL15, CCL16, CCN2, CCSER2, CIZ1, CLIP1, CS, CYP26A1, CYP3A43, CYP7A1, DCHS1, DHCR7, DNAJB3P, DNM1, DOCK11, DUS1L, EPO, ERRFI1, EXOC3L4, FABP1,
FAM169A, FASTKD1, FGA, FGL1, FILIP1L, FLJ42351, FZD3, G0S2, GLTPD2, GPC3, GSTA7P, GSTO1, GSTP1, H1-4, H1-9P, H2BC5, H4C11, H4C3, HAL, HDIP1, HMOX1, HSF4, HUS1, IGDCC3, IKBKG,
IL13RA1, IL1R1, KIF21B, LAMB2, LDLRAD1, LEFTY1, LIN54, LINC00525, LMBRD2, LOC100128176, LOC100286922, LOC100505782, LOC145837, LOC284865, LOX, LYZ, MAF, MBL2, ME3, MEP1A, MGAT4A, MIR3150A, MIR3150B, MIR4437, MIR4708,
MIR483, MIR629, MNX1, MOGAT3, MRPL46, MRPS11, MSH4, MXRA8, NIBAN1, NIPAL2, NPAS4, NR0B2, NR1I3, NR2C1, NSUN5, NUDT8, NYAP1, OPN1SW, OR8B8, OSBPL6, PDPK1, PFKFB1, PHF8, PHTF1, PLXNB1,
POLD3, PPP1R13B, PTTG2, QSOX2, RAMP1, ROR1, RRP7A, SCARNA27, SCMH1, SEPTIN1, SERPINA7, SERPINE1, SH3RF2, SHFL, SKP2, SLC20A1, SLC27A5, SLC29A4, SLC45A4, SLC50A1, SLC51A, SLCO1B3, SMARCA1, SNORA25, SNORA33,
SNORD34, SNORD35A, SOAT2, SRI, SRP14, STOM, TAS2R13, TMEM144, TRAPPC10, TRIM44, TRNP1, UTP14C, WASF3, WFIKKN1, ZDHHC4, ZNF503, ZNF512B

Set: NR2F2_HepG2_hg19_1
